Organism: Homo sapiens
Source: Harmonizome dataset Klijn et al., Nat. Biotechnol., 2015 Cell Line Gene Expression Profiles
Set type: cell line
Association: gene-cell line associations by differential expression of gene across cell lines
Measurement: gene expression by RNA-seq

High expression (565):
EFCAB5, SCAMP4, LGALS3BP, PALM, WBP2, BAIAP2, PML, TRIM47, C15orf62, HCFC1R1, PCYT2, HRH1, NOSIP, SAP30BP, HINT2, SCN1B, QSOX1, NUP85, SF3B5, CDC42EP4, ALYREF, GLIS2, JMJD6, HGS, UTRN,
SLC15A3, RFNG, RNF213, PPP2R1A, LOC100294362, ZNF578, ARAP3, METRNL, RHBDF2, TIMP2, CASKIN2, RNF135, FGF18, PHACTR2, AEBP1, NSRP1, SPON1, CCDC102A, CRLF1, ZNF579, SEC14L1, GGA3, GOSR1, ECE1, OAS3,
RRAS, FTH1, EVA1B, ANAPC11, SIRT7, MAP3K3, CALHM2, NYAP1, TBCD, IFI27, FGD1, RMDN3, SCAF1, GUK1, PTPRB, SAMHD1, SPTBN5, RTEL1-TNFRSF6B, ADAM15, TNFRSF6B, CLGN, AGFG2, NHERF2, CDR2L, KCTD2,
OSCAR, IL15RA, USP36, KEAP1, COG1, AP3S1, MRC2, TLK2, CD81, AP2M1, PLEKHM2, IFI6, P4HB, OGFOD3, PGS1, GPR39, ZNF185, MDK, EPN1, NPB, ITGB8, ZFP30, HEXD, FUCA2, SLC26A11,
ARHGDIA, CRIP2, PLAGL1, TMEM184B, SEPTIN9, TSHZ1, LYPD1, LOC100507002, CSNK1D, RAB3IL1, CNIH3, TMEM88, S100A13, HDAC7, ELOB, ACTG1, FBRS, PPP1R3F, TMOD1, EHD4, MBOAT7, SRP68, MXRA7, FAAP100, CENPB,
ZNF446, ADGRG2, NPR2, BCL7C, TMEM25, TAB2, CUEDC1, SECTM1, OAF, ARPC5, ZMYND19, BIRC5, WDR45B, CCDC137, TSC22D4, FN3KRP, AQP6, APOL3, PFN2, ENG, RIGI, PARP14, PARP12, PPP1R14B, LOC100653137,
MRPL38, PSMC5, SCARA3, TSR3, NECAP2, SPACA6, PRPSAP1, SHFL, EFNB1, MIR762, TK1, PI4KB, OAS2, CDH23, RECK, GJC2, HAPLN3, B2M, TEPSIN, BRI3, LOC728752, ARL16, FOXK2, ZNF404, FAM89B,
FLYWCH1, GIT1, POLR1F, GINM1, CEP112, JPT1, RECQL5, ISG15, MEIS1, RN7SL1, IER5L, FAM234A, IFITM1, SEPTIN4, ARL2BP, UBTD1, TMEM8B, LRRC17, HMGA1, NDUFAF8, PAX8, ITGA3, VEZF1, CIZ1, CCDC50,
ZNF787, CHMP2A, HLA-C, CEP131, ZACN, VAMP5, DRC10, PARP9, LRRC45, RCN3, SWI5, MPG, FHL3, IFITM3, GCHFR, SEMA6C, HERC5, KCTD1, LMAN2, MX1, TBC1D8, IGFBP4, PKM, BST1, IFIT1,
EHBP1L1, TMEM240, TSPAN12, CD55, HERC6, FAM43A, CHST14, HELZ2, DEXI, NT5E, PCDHGB5, PLK2, HHEX, EME1, TMEM59L, RNF166, H3-3B, EFEMP2, FGFRL1, VSIR, VASN, SLCO4A1, DPYSL3, VCF1, PPIL4,
LOC100506136, PLCE1, JMJD8, BANP, SVIL, USP18, AGAP11, PCDHGB4, SLC16A3, IRF7, SEC13, CMTM1, ATG12, RAET1E-AS1, CDC25B, ZNF213, C6orf52, DDX42, BOC, MIR671, LDLRAD4, SSC4D, L1CAM, SEMA3F, TGM2,
PARP10, TBC1D10B, BAIAP2-DT, UNK, EXOC7, TNFRSF12A, NPR1, UBE2Z, SULF2, IL4I1, CMTM7, SPAG8, MX2, ZNF607, PLSCR1, WNT9A, LTV1, PDHA1, CLTA, TNFSF10, NTAN1, TLDC2, IQCK, IFT88, DDX60,
IFT38, H3-5, GMPR, EFHD2, TLE1, MAP3K7, SH3KBP1, ZBTB2, LOC100505564, TRIM25, UBALD2, CLEC16A, HLA-F, LMAN2L, SSC5D, LEMD2, SDF4, RAPGEF3, FN3K, IQCJ-SCHIP1, PCDHGA2, SELENOT, SAMD9L, PCDHGB1, SCHIP1,
RFK, LOC654342, DIPK1B, PCDHGB6, S100A6, PARVA, PCDHGB7, CHMP6, GPRC5B, PCMT1, AFAP1, TATDN2, FURIN, PCDHGA10, HOXB3, LRRC37A3, TPCN1, IFIT3, PCDHGB2, PPL, H2BC11, STRADA, ATP6V0C, PCDHGA4, PCDHGB3,
PEAR1, FEZ2, PCDHGA1, MUC1, TACO1, PCDHGA8, SLCO4A1-AS1, CNOT3, PCDHGA6, PCDHGA5, MRPL41, MGAT4B, CLDN1, AFAP1L2, TRIM8, PCDHGA9, REC8, PCDHGC4, MIR4749, CREBBP, PCDHGA3, DNAJA1, DTX3L, CELSR2, ARHGAP17,
LRRC59, CYBRD1, SNX3, EPHB4, TRIM23, LOC646903, PCDHGC5, GARIN5A, PCDH1, ZNF532, THOC6, PCDHGA7, IL15, RNF208, NME3, BBLN, SRGAP3, ABCF3, PLOD1, SORBS1, RPS6KA2, FAM167B, GNPTG, DPH7, PRKAR1A,
TFPT, PCDHGA12, PDE6G, ANK1, ZNF395, EMC10, MRPL58, GPS1, PLEKHA7, PCDHGA11, CGNL1, TOR4A, S100A5, TEAD4, ATOSB, STOML1, MTLN, FLYWCH2, HOXB7, CPPED1, STUB1, SLC39A13, SLC4A11, IRAK2, CPNE2,
SGCE, SASH1, ARPC1B, BMERB1, SUMO2, DVL3, UBE2L6, RTL8C, SLC16A5, SNX7, AXIN1, RNF26, RAVER1, H2BC17, ZFTA, ATN1, HOXA-AS3, ZNF350, TNRC6C, GTF2F2, FBXO2, RPL26L1, LY6E, NRP2, PEAK1,
OAS1, KIF3C, LOC399900, XYLT2, HYAL2, DCHS1, FXR1, PPP1R9B, EIF4A3, LTBP3, ARL4C, MECOM, TINAGL1, LAMC2, ARHGEF37, SAMD9, LIMS2, NOS1AP, OASL, GPR161, COL4A4, RAC3, FTSJ1, ZNF664-FAM101A, STXBP5-AS1,
GLIPR2, TMEM43, MAN1B1, BTN3A3, HLA-B, OPTN, SLCO3A1, RTL8B, TSPAN4, EPB41L4A, ITPK1, INPP1, LOC729737, SLIT2, ERAP2, SPOCK2, LRRC8A, LIMD2, ETV7, OGFR, ZNF670-ZNF695, CTNNA1, SP100, CEP95, BET1,
SGSH, FABP3, DHX58, MYLK4, SLC25A34, HLA-G, AGAP3, NID2, GPX3, GAS6, ANGPTL6, S100A3, SLC35A1, UBN1, ANXA6, TRIM46, SMAD6, IFIH1, RIN2, NUAK1, TBC1D17, SEMA4B, MCRIP1, FBXW4, TNS1,
PCDHGC3, GALE, CHPF2, COMMD10, MAPK3, EPHA2, TLN1, BST2, SMIM29, TRIM69, RALB, IFIT5, OTULINL, DYNLT2B, PTOV1, NGEF, NDUFC2-KCTD14, H2AC11, DRC9, FSCN2, TEX2, LOXL4, CDK2AP2, APLN, LOC644762,
PRICKLE1, VANGL2, SNAPC1, CCDC69, TDRD7, NOTUM, GLG1, STN1, NPLOC4, CP, PRR12, TES, ACP6, KCTD14, GRAMD1A

Low expression (991):
XBP1, RFX3, ZNF8, DMAC2L, EVI5L, MAP4K5, MAP2K7, ZNF814, ZNF587B, ZNF587, ARFIP1, CDKL1, ZNF417, URI1, DEPDC4, DORIP1, ZNF586, ERVK3-1, NIN, FAM217B, KIZ, SAV1, LRRC8E, C6orf136, TOMM70,
NRDE2, TMEM182, ZNF780A, USP22, GUSBP2, CCER2, LANCL1, FLVCR1-DT, ZNF274, ZNF329, PHOSPHO2, DTWD2, JPH4, RAD51D, KYAT3, DNAJC28, ADCK1, PCNP, LINC00324, LDAH, FBXO25, SLC67A2, BRMS1L, MINDY3, NDUFA6-DT,
ACTR8, DIP2A, COQ3, TTC5, DCAF17, MRPL39, SPG21, ZNF544, LOC100506282, CPT2, SNORD42A, ARL17A, SARS2, SNORD15A, ZNF557, PAXIP1-AS2, BAZ1A, RNF39, FLJ22184, FPGT, PSME3, DNAAF2, POP5, MRPS35, SNORD4A,
KLHL42, DMAC2, UBA5, DHRS7B, SNORD4B, ALG9, GLMN, CCNB1IP1, DCAF4, MRE11, SNORA69, NLK, ZNF671, SLC39A9, FDXACB1, RPGRIP1, RALGAPA2, GSKIP, COX10, CYB561D1, MAPT, MCM3AP-AS1, METTL8, BEGAIN, ZCCHC4,
ZNF561, DDTL, HERC1, PPP1R11, C19orf73, AP5M1, ABHD1, TRIP4, RPH3AL, CHD6, DDT, RBMXL1, TSPAN31, SNORA18, LOC100506469, RDH11, KIAA1143, GUF1, ATXN3, PMS2CL, RAB2B, DHRS7, ALG6, ENTPD1, ALKBH6,
ARHGAP44, CCDC175, SEL1L, C17orf75, LOC100294341, KPTN, RPL23AP53, ZNF562, TMEM256, VIPAS39, PRMT9, LYSET, ZNF812P, LOC493754, HSD17B4, SYCP2, CRHR1, KLHL28, PARPBP, DTD2, EIF4E, POLR3B, EXOC5, SATL1, CCDC43,
TRNT1, ZNF815P, TMEM135, L2HGDH, PPP5D1P, PIGH, PGBD2, CFL1P1, RSPO1, TSLIG3C, ARID3A, ZBTB9, COQ6, PEX11A, PMS2P4, CDH26, RBM45, GART, HCG25, SMIM7, VCPKMT, MIA2, FASTKD3, TGFBR3L, PAXIP1,
SCIMP, SRP54, TYW1, SNORA68, NIT2, MRAP, RBAK, CC2D2B, ARHGEF9, CNTD1, MIR573, CCDC97, ZFP64, BTBD8, THAP7-AS1, FBXL20, ENTPD1-AS1, MAST3, INTS10, LIG3, BOLA2, NUBPL, TRMT10C, CFAP298, CLASP2,
DUS2, SWSAP1, CCNE1, ECSIT, OXA1L, EIF3K, OSGEP, PIH1D1, DHRS11, SNORA71B, GDAP1, MED17, ZDHHC11, LOC728613, PACC1, DNAJC24, GEMIN7, MTFMT, LOC100506302, KLHL8, GREB1, PMCH, TFDP2, TAF1D, RABGGTA,
ZBTB11-AS1, ELF4, RBAK-RBAKDN, DSCC1, LSM12, CFAP126, THTPA, PDE4C, MISO1, VMA12, SUZ12, NEMF, NT5C1B-RDH14, RNF214, NEU3, TASP1, ZNF791, ORC2, ZNF18, ZNF780B, SOCS2, HLCS, ANKRD36B, GPATCH11, TRIM24,
EHMT1, BRWD3, ETV2, KCNN1, TRMT11, ARL6, ZDHHC11B, TRIM39, ZNF410, NUFIP2, CHURC1, GNPTAB, HIGD1B, MIR4723, SNORD12, PCCB, PPP1R3D, ARF2P, MANEAL, ELMOD2, FPGT-TNNI3K, IKZF4, TRAPPC6B, PAXBP1-AS1, LMBRD1,
OXSM, GABPA, SNORD12B, FBXO33, XYLB, UPRT, PDK1, SYCE2, GMIP, GCDH, AASDHPPT, RPP40, SLC39A3, NTAQ1, SDHAF1, GOLGA1, LOC728323, LYRM7, SCFD1, LOC285074, ANAPC4, SERHL2, GPI, SLC25A26, LINC00662,
TRPT1, SMA4, MACROD2, ZFAND4, TCEANC2, WWOX, RMDN1, YBEY, OSGEPL1, RALGAPB, ACLY, STX18-AS1, CCDC91, ZNF561-AS1, GRIN3A, DTWD1, TIGD2, C1orf220, SIRT4, IGFLR1, MIR600, WDPCP, PWP2, TADA2A, METTL14,
ACTR3B, ALKBH8, MED11, CUL5, GTF2H4, FAM162A, PDCD2L, IFT20, EIF1, UBE2G1, ZNF786, ZNF565, SIRAL2, TTPAL, MCM3AP, ZNF200, MPV17L2, UBL7-DT, ANKH, RNF32-DT, ZC3H14, ACVR2B-AS1, DNAJC16, APOOL, BORCS5,
CEP44, ZNF16, LINC01278, ANKRD27, TCP10L, COQ8B, ZNHIT3, FBXW7, KBTBD3, LHPP, SOCS4, AREL1, BCAT2, ZNF77, EAF2, ANKRD49, MTX2, DDX28, RALGAPA1, REP15, TYW1B, KNDC1, SENP7, PARD6G-AS1, GK,
ZNF700, KIF16B, GIPR, SETMAR, SNORD5, SAMM50, C19orf47, LOC554206, CIPC, ATP5PF, MRPS22, TINF2, TMEM184C, NEK8, PPP2R1B, TMEM147, LINC02210, BLTP2, LOC441242, ZBTB21, SNORD14A, CROT, PPM1A, KMT5B, FAM78A,
ARF6, GPAM, YIPF1, BECN1, EXD2, TAOK1, ZNF564, CEP128, ALDH16A1, GLI4, DIPK1A, FXN, ETFRF1, KANSL1, RGS9BP, TMEM260, PRKAB1, SNORD69, FBXL12, ALKBH2, PROSER3, PPP1R12A, SOS2, SLC25A17, UNC119,
CCT8, SNORA8, PSTK, DHRS2, CDC73, TRAPPC10, KDM8, LARS2, BMS1P20, ACAD11, HAUS5, HCG18, ZBTB32, EML5, TRIM68, HMGXB4, CCDC142, MAN2B1, LINC01128, NHEJ1, PPP2R5C, GNPNAT1, DCUN1D5, ZNF641, RTRAF,
MPND, SLC7A6, SNORA9, CNOT10, CEP295, BKGD, USP30, PRIM1, LOC645405, TMEM38B, FANCM, UGP2, TRIM4, SNORA3A, DNAJB7, TMPRSS6, PAPOLA, TUG1, EIF2S1, FAM184B, NPAT, RNF32, SPAG5-AS1, PSEN1, GUSBP1,
EIF1B-AS1, NCKIPSD, PIK3R4, LINC00997, U2AF1L4, USF3, NGLY1, USP16, MED29, ZBTB11, STRN3, WDR48, RMP64, PPP2R5E, TSLIG3B, YDJC, EIF1B, RTN4RL2, RIMS3, ZSCAN32, RASGRP4, RDH14, GLTPD2, METTL18, NUDT19,
SPTLC2, TMEM161A, PYGL, COX6B1, ABCF1, PUS10, AP1G2, C5orf22, MTFR1, HDHD5, LARGE1, TRIM39-RPP21, SNORD101, ADPRM, ULK4, ABHD18, PGAP2, CSNK2B, PSMD11, C22orf15, RDH13, PITPNA-AS1, MIOS, RPAP2, ADAM22,
AKAP8, CPSF2, TP53TG1, LOC100652972, LOC100294145, ERAL1, EAPP, PIP4P1, SERPINF1, MRPS15, NANOS1, RBM25, MARCHF8, OMA1, CRYZL1, SNORD59A, TIMM9, POLE2, ACVR2B, ZNF589, LOC100653061, THAP7, NR1I3, SCARNA9, INTS12,
MDP1, SLC25A14, ZNF252P-AS1, UBR7, NKAPD1, COMMD9, SELENOI, GTF2E1, ICA1, SLC25A36, PFDN6, TTC8, RPL27, ASB16-AS1, APC2, ARID3B, DIP2B, DDIAS, TMEM143, NKAPP1, DEPDC5, SLC4A5, PCNT, GSTZ1, PRR3,
MARS2, PANX1, TTC27, SPATA7, NAA15, MRPL19, RPS11, PNRC2, PAXBP1, SNORA6, RWDD3, KLHL18, HEATR4, SHKBP1, STAG3L4, PIGW, SNORA66, HEMK2, ZNF146, POLDIP2, RPL23, PARP11, RND1, FIG4, CCDC90B,
SCAI, PPARGC1B, GTPBP10, CEP97, AARS2, STAMBP, SYNJ2BP, NATD1, LOC100507250, DPY19L1P1, BRWD1, MAP3K10, EFTUD2, METTL5, TTC19, GPANK1, MDM2, TOMM20L, LMBR1, MYSM1, EXOSC5, ZBED4, SNORA32, KCNQ1, ZNG1A,
IMMT, LOC100506325, TPRKB, SMIM11, ATG14, MRPS18B, LOC100506473, UBP1, MED9, AZIN1, METTL25, POLI, SNORD65, ANP32AP1, BMP8B, UBA2, MOAP1, PIH1D2, EIF5, DOCK6, CLPB, CRBN, TLCD1, TATDN3, ARIH2,
LOC100131373, FBXO41, ALKBH1, FAHD2CP, PRKAR2A-AS1, UMAD1, RNF41, UBXN8, NUDT18, THEM4, MTERF1, EED, C3orf49, GORASP1, SNORA40, SRSF6, NBPF3, CEBPA, CASC3, TMX1, YPEL1, PTS, MMACHC, CIAO1, UBA6-DT,
PLA2G12A, MIR4680, LOC100289511, GCLC, ZSCAN29, ABHD10, MTA3, DDX10, IFT43, TFCP2L1, CTC1, NR2C2AP, PMS1, GATD3, ZXDA, UTP6, PIGP, CNOT2, NLRC3, SLC35D4, WDR89, ZNF385C, MORC3, PTPRM, GNRHR,
SNORD45C, SFXN4, TBC1D8B, CINP, EIF3L, NFS1, CEP83-DT, TTYH2, IQCB1, CMC1, PPP4R3A, THAP6, SLC35E1, AGAP2, LONRF1, ALG10B, ZNF74, ASIP, TMEM254, ABCA15P, CFAP410, NOSTRIN, CC2D1A, RAG2, ZNF57,
REEP6, DNAJB9, VPS26C, PSMD6-AS2, SNORA62, SRSF5, VPS52, MRI1, NAF1, ASTN2, ATP1A3, C14orf93, ZNF317, XPO5, LOC100129924, SLC7A6OS, SPDYA, SNORA51, SRSF8, AP4S1, ERCC2, ATPSCKMT, SNHG32, GLIPR1L1, SNORD37,
SMARCC1, PREB, WNT10B, ZNF518A, GPLD1, PPA2, MEIS3, RAPGEFL1, RPAIN, SULT2B1, ACTR6, MCPH1, ZMAT3, GEMIN2, ZNF714, SNORD52, PPP2R2A, PP2D1, RNF123, SKIC2, PDSS1, GP6, ZNF619, MIR4793, SLC26A5,
NEK10, MTIF2, BCDIN3D-AS1, BRSK2, MBIP, PTENP1, KCNJ13, VTI1B, C2orf92, NRL, RPP21, GPATCH2L, DCTN6, TDRD3, ENTPD3, SNRPD3, C19orf12, AEN, PPIL2, NUDT4B, SNORA1, PNPLA8, COX15, CNOT7, MIR4742,
ARIH2OS, ZNF554, BRD2, HMBOX1, DUSP16, ZNF558, SLC35G1, MIEF1, MIR4453HG, SRD5A3, SETD4, SACM1L, DHX34, TOX4, PTPN11, SLC25A35, NUDT7, USP46-DT, HIF1AN, ENTPD5, SNORD45A, MYPOP, TLCD4-RWDD3, CCDC126, SNORD6,
HDDC3, NDUFAF7, AGAP2-AS1, SCARNA13, RNASEH1-DT, GAPDHS, LOC113230, ASAH2B, LOH12CR2, ZNF101, APOBEC2, CNOT11, WIPF2, MIR1279, MIR630, TMEM69, ARG2, PARD6G, FAM76B, DICER1, LIG4, SLC10A7, TMEM126B, NME6, ACKR2,
C6orf47, SHQ1, ZNF207, PRR5-ARHGAP8, ZBTB33, SKOR1, KDM1B, WDR20, DARS1, CDC6, PSMD6, SUPT16H, SNORA41, TESMIN, ELOF1, SYNJ1, FBXO8, EPOP, LINC00265, CLDN12, RNPC3, G3BP2, DONSON, LOC100288842, CPSF3,
ARHGAP5-AS1, ALG14, PLRG1, TMED10P1, SLC1A5, SNORD32A, QTMAN, PDCD6IP, LOC100506551, ITGAL, TTC21B, RRP1B, RPS18, SUDS3, CCZ1B, MLX, ZNF823, SNORA26, AACS, CEP83, EEF1G, PPP1R3E, SMAP2, ASB16, MTMR2,
LOC100507462, MTMR9, FAM222B, SRCIN1, OLA1, LOC100507656, OLFM2, GK5, SUPT6H, RAD51L3-RFFL, RPS7, DNA2, MED7, ACTR5, C2orf69, RTCA-AS1, LYPLA1, JKAMP, PRR5, RAB4B, NUP35, ATAD1, SCYL2, MIA-RAB4B, ZSWIM7,
PRMT7, BRCA1, CSNK1G1, SNORD102, SP6, AARSD1, TRMT10A, CRYBB2P1, NAXE, LOC286190, SAXO6, TSSK6, LIN7B, MYCBP, GPHN, PAXIP1-DT, ARRDC2, SPMIP4, MAP3K14-AS1, ALG10, AMDHD1, PGGT1B, ZNF2, RUNDC1, SNORA23,
SON, MRPS9, C3orf62, GJA9-MYCBP, KLC3, GDAP2, HK2, RSKR, ATR, LRFN3, SNORA73B, ATL2, MAK16, RING1, MARK3, DLAT, MTRF1, SAAL1, MAPK1IP1L, LINC00641, KCNIP4, PPP6R3, TUBGCP4, LSM2, TMED8,
GPX2, VASH1, ALG1L2, SERHL, DANCR, NSF, BLOC1S5, ORMDL2, AGPAT1, HIGD1A, CDK12, MXD1, FRRS1, RABL3, MRPL52, GATA3

Gene set: COV504
cell line derived from ovary (Cancer Cell Line Encyclopedia)
